Organism: Mus musculus
Source: MSigDB 2026.2.Mm, BioCarta pathways

Members (15):
- Stat5a (signal transducer and activator of transcription 5A)
- Fos (Fos proto-oncogene, AP-1 transcription factor subunit)
- Stat5b (signal transducer and activator of transcription 5B)
- Mapk3 (mitogen-activated protein kinase 3)
- Shc1 (src homology 2 domain-containing transforming protein C1)
- Csf2rb (colony stimulating factor 2 receptor, beta, low-affinity (granulocyte-macrophage))
- Grb2 (growth factor receptor bound protein 2)
- Ptpn6 (protein tyrosine phosphatase, non-receptor type 6)
- Map2k1 (mitogen-activated protein kinase kinase 1)
- Hras (Hras proto-oncogene, GTPase)
- Il3 (interleukin 3)
- Sos1 (SOS Ras/Rac guanine nucleotide exchange factor 1)
- Jak2 (Janus kinase 2)
- Raf1 (Raf1 proto-oncogene, serine/threonine kinase)
- Il3ra (interleukin 3 receptor, alpha chain)

Set: BIOCARTA_IL3_PATHWAY
IL 3 signaling pathway. Interleukin-3 promotes the proliferation and differentiation of hematopoietic cells through binding to its receptor. The receptor for IL-3 is a heterodimer with a ligand-specific alpha chain (70 kD, CD123) and a common beta chain (shared with IL-5 and GM-CSF). Signaling is believed to be primarily through Stat5 and the MAPK pathways.
